Organism: Caenorhabditis elegans
Source: WormEnrichr library GO Biological Process GeneRIF
Set type: genes linked to the term through PubMed papers that mention both

Genes (15):
zyx-1, sma-1, pph-6, chc-1, rho-1, par-2, cas-1, let-502, pak-1, unc-82, par-6, cdc-42, nud-1, mrck-1, rab-5

Set: regulation of cytoskeleton organization (GO:0051493)
